# Metachromatic leukodystrophy MLD

Organism: Homo sapiens
Source: Enrichr library Rare Diseases AutoRIF ARCHS4 Predictions
Set type: genes associated with a disease
Resource: https://amp.pharm.mssm.edu/geneshot/

Genes (200):
ABCD1, ABHD12, ABR, ACP2, ACP5, ADORA2A, AMPD3, ANPEP, APLP2, APOC1, APOE, ARHGAP31, ARHGEF10L, ARHGEF11, ARHGEF2, ARL8A, ATRN, BCL3, C1QA, C1QB, C1QC, C2, C3AR1, CAPG, CCL3,
CCL3L3, CCR5, CCRL2, CD14, CD163, CD274, CD4, CD40, CD68, CD81, CEBPB, CH507-9B2.1, CHMP4B, CLCN7, CLIP2, CLPTM1, CMKLR1, CREG1, CSF1R, CST3, CTSA, CTSB, CTSD, CTSH, CTSL,
CTSZ, CXCL16, CXCL3, CYP27A1, DHX58, DPP7, DRAM1, EHD1, EMILIN2, ENG, EPB41L3, EPOP, FAM20C, FCGRT, FLVCR2, FOLR2, FPR3, FTH1, FTL, FUCA1, GAA, GAK, GAS7, GM2A, GNS,
GPR84, GRAMD1A, GRINA, GRN, GSN, HEXB, HMOX1, ICAM1, IER3, IFI30, IFNGR2, IL10, IL1RN, IL27, IRAK2, KCNK13, KIAA0930, KMO, LACTB, LAMP1, LGALS9, LGMN, LHFPL2, LILRB2, LILRB4,
LILRB5, MAN2B1, MAPKAPK2, MERTK, METRNL, MGAT1, MINK1, MMP14, MMP19, MMP9, MSC, MVP, MYO9B, NAGLU, NAPA, NECTIN2, NFKB2, NFKBIE, NINJ1, NIPAL4, NPC2, NPL, NR1H3, NUCB1, OGFR,
PFKFB3, PI4K2A, PIK3R5, PILRA, PIM3, PKD2L1, PLA2G7, PLAUR, PLD3, PLEKHM2, PLEKHO2, PLXND1, PNPLA6, PPARD, PSAP, PXDC1, RAB20, RAB5C, RAB7B, RALGDS, RAPGEF1, RASSF4, RELB, RGL1, RNASE1,
RNF19B, RP11-295K3.1, SBNO2, SDF4, SELENOP, SEMA6B, SIGLEC1, SIRPA, SLAMF7, SLC15A3, SLC2A6, SLC43A2, SLC49A3, SLC66A2, SLCO2B1, SNX9, SOCS3, SPHK1, SPSB1, SQOR, SQSTM1, SRC, STAB1, TICAM1, TMBIM1,
TMEM127, TMEM51, TMEM63B, TNFAIP2, TNFRSF1B, TNIP1, TNS3, TOM1, TP53INP2, TPCN1, TPP1, TPRA1, TRAF1, TREM2, TRIP10, TRPM2, TSPAN4, TTYH3, TYMP, UNC93B1, USF2, VAC14, VSIG4, XXBAC-BPG116M5.17, ZC3H12A
